Organism: Homo sapiens
Source: Enrichr library DepMap CRISPR GeneDependency CellLines 2023
Set type: genes whose CRISPR knockout reduces the fitness of a cancer cell line
Resource: https://depmap.org/

Genes (432):
AARS2, ABHD11, ACAD9, ADSS2, AGPS, AIFM1, AJM1, AK2, ALAS1, APH1A, ATP1B3, ATP5MG, ATP6V0A2, ATRX, ATXN1L, BBC3, BCL2, BCS1L, BLTP2, BMPR1A, BOLA3, BRD1, BRIP1, BRMS1, BTAF1,
C12orf56, CA5A, CAB39, CACNB3, CAD, CARS2, CASC3, CBFB, CCDC47, CCND3, CD2BP2, CDC25A, CDK6, CDS2, CEP152, CEP55, CEP85, CERS2, CHCHD3, CHTOP, CLCC1, CLK2, CNOT9, COA5, COA7,
COASY, COG2, COG4, COG6, COQ2, COQ5, COQ7, COX4I1, COX5B, COX6B1, COX6C, COXFA4, CSK, CTBP2, CTRB2, CWC25, CYC1, DARS2, DAXX, DET1, DHODH, DLD, DLST, DLX3, DNAJB11,
DNLZ, DOCK6, DOLK, DOT1L, DPY30, DRG1, DROSHA, DSP, DUXA, EBF1, EDC4, EED, EEFSEC, EEIG2, EFR3A, EHMT2, ELOF1, ELOVL1, EMC1, EMC2, EMC4, EMC8, EP300, ERAL1, EXOC2,
EXTL1, FAAP100, FAAP24, FAF2, FAM50A, FANCA, FANCC, FANCD2, FANCE, FANCF, FANCI, FANCL, FANCM, FARS2, FASTKD5, FBLIM1, FDX1, FIS1, FKBP1A, FLT3, FLVCR1, FOXO3, GAB2, GABRA5, GART,
GATB, GCSH, GFM1, GFM2, GIGYF2, GLMN, GLRX3, GLRX5, GNG5, GOLGA6D, GOT2, GPATCH8, GSTM3, GZMH, H2AC7, H2AC8, H3-3B, H3C3, H3C7, H4C7, HAPLN2, HDHD3, HIF1AN, HLA-C, HMBS,
HMGCL, HNRNPA1, HNRNPA1L2, HSD17B12, HUS1, IBA57, ID3, IDH3A, IGF2BP2, IMPDH1, IMPDH2, IPPK, IREB2, IRF2, IRF2BP2, ISCA1, JMJD1C, JMJD6, KAT7, KCNC1, KDSR, KGD4, KIF14, KLHDC8A, KLHL40,
KMT2A, KNTC1, KPNA4, KRAS, KRTAP10-1, KRTAP10-9, KRTAP5-3, LAMTOR4, LARS2, LIAS, LIG1, LPAR5, LRRC37A2, LSM12, MAD1L1, MARCHF5, MARCHF6, MBNL1, MBTPS2, MDH2, MEAF6, MECR, MED10, MED13L, MED19,
MED23, MED24, MED7, MEF2C, MEN1, MIB1, MICOS10, MIOS, MIPEP, MPHOSPH6, MRE11, MRPL14, MRPL18, MRPL19, MRPL20, MRPL22, MRPL24, MRPL28, MRPL40, MRPL47, MRPL48, MRPL50, MRPL54, MRPL58, MRPL9,
MRPS15, MRPS17, MRPS25, MRPS26, MRPS27, MRPS30, MRPS31, MRPS35, MRPS6, MRPS7, MTF1, MTG1, MTHFD1, MTIF2, MXRA7, MYB, MYBL2, NAMPT, NASP, NCLN, NDUFA1, NDUFA13, NDUFA2, NDUFA6, NDUFA8,
NDUFAF3, NDUFAF4, NDUFAF6, NDUFAF7, NDUFB11, NDUFB2, NDUFB4, NDUFB6, NDUFB8, NDUFC1, NDUFS1, NDUFS2, NDUFS3, NDUFS7, NEUROG3, NFYA, NISCH, NMNAT1, NOTO, NPHS1, NSMCE2, NUBPL, OR10A4, OR2T8, OR4C46,
OTUD5, OXSM, PARS2, PAX5, PCDHGA7, PCYT2, PDSS1, PDZD4, PERP, PET117, PFAS, PGP, PHF20, PIK3CD, PLEKHG6, PMM2, PNISR, PNKP, POLG2, POLR1G, PPA2, PPCS, PPP1R1A, PRAMEF18, PRAMEF20,
PRCC, PSAT1, PSTK, PTAR1, PTBP1, PTCD1, PTMS, QRSL1, RAB6A, RABL2A, RANBP1, RARS2, RBFA, RBM12, RBM15, RBM34, RER1, REV3L, RFK, RFWD3, RHBDF1, RHOA, RPP25L, RRAD, RUNX1,
SAP130, SDHA, SDHAF2, SDHB, SEPHS2, SEPTIN14, SETD2, SGCE, SINHCAF, SLC20A1, SLC25A1, SLC25A19, SLC25A26, SLC25A5, SLC2A1, SLC31A1, SLC35G3, SLC4A5, SLC4A7, SLC5A3, SLX4, SLX9, SMARCA4, SMARCC1, SMARCD1,
SMS, SPAG4, SPRING1, SREBF1, SSBP1, STEAP3, STK40, STRIP1, SUCLA2, TADA1, TAF6L, TAFAZZIN, TBL1XR1, TECR, TEFM, TEN1, THAP3, THOC6, TKT, TMEM242, TMEM41B, TMEM97, TNNT2, TOR2A, TOX4,
TPK1, TPRKB, TRAF2, TRAF3, TRMT10C, TRMT6, TRNAU1AP, TRUB2, TSEN34, TTC7A, TUBD1, TUBE1, TUFM, TWNK, UAP1, UBAP2L, UBE2S, UBE2T, UBE2V1, UBR5, UMPS, UNC50, UQCC1, UQCC2, UQCC3,
UQCRB, USP1, VMA21, VPS16, VPS37C, VPS39, VPS45, VPS52, VPS8, VTI1B, WARS2, WDR4, WDR44, WDR48, WDR59, WNT1, XRCC2, YEATS2, YIPF2, YTHDF2, ZBTB7A, ZC3H13, ZC3H3, ZEB2, ZFC3H1,
ZFX, ZMYND8, ZNF143, ZNF217, ZNF593, ZNF629, ZNRD2

Set: SEM
